# spinocerebellar ataxia 12

Organism: Caenorhabditis elegans
Source: Alliance of Genome Resources disease annotations
Evidence codes: IEA electronic annotation

An autosomal dominant cerebellar ataxia that is characterized by minor ataxia and intention tremor, has material basis in CAG expansion of the PPP2R2B gene.

Associated genes (1):
- sur-6 (Serine/threonine-protein phosphatase 2A regulatory subunit sur-6): implicated via orthology, IEA based on PPP2R2B (Hsa)

Identifier: DOID:0050962
Synonyms: PPP2R2B-related condition; PPP2R2B-related disorder; SCA12; spinocerebellar ataxia type 12
Parent terms: is a autosomal dominant cerebellar ataxia
